KDM2B (lysine demethylase 2B)
Homo sapiens, ChEA3 tissue library, hematopoietic

Content: genes co-expressed with the factor in samples of this tissue

Co-expressed genes (300):
RP3-477M7.5, NAT14, SPATA1, RP11-168J18.6, RP11-1100L3.4, GLYAT, ARHGEF10, RP5-925F19.1, FGF7P2, ABHD17AP8, SCN2A, HNF4A, AC073135.4, RP11-822E23.5, REEP2, TEKT3, MTCO1P43, SNRPCP17, RP11-358N4.3, GLUD1P4, OR7A3P, NKX3-1, NMNAT1P3, FOSL1P1, GS1-541M1.2,
RP11-312J18.7, OR6Q1, LINC02572, TLR12P, RP11-262D11.2, RP11-12D5.2, ZNHIT1P1, NDRG2, SMCP, NSMCE3, RP11-790I12.3, ENPP7P1, FAM201B, HMGB1P3, CEACAMP8, RP11-241F15.5, KRTAP4-11, RP11-1281K21.9, RP1-85D24.1, PTGR3, TRIM60P9Y, RP11-443C10.3, CDY11P, RP11-54J7.2, FGF1,
RP13-225O21.5, RP13-157F18.2, LL22NC03-24A12.8, AP000859.4, RP5-884M20.4, HLA-F, OR2H1, VN1R69P, LTK, RP11-159K7.1, NDUFS5P6, FOXL2NB, SPACA1, OR2P1P, RP11-159H10.1, RP1-85D24.2, TCP11X2, HMGN2P4, OR7E85P, ABAT, RP11-799D4.1, BMPER, MTCO2P15, CTD-2503O16.3, AC087163.2,
DUSP4, RPS27P22, CTC-518B2.8, RP11-96C23.11, FOXE3, WWC1, RP11-42L13.3, BRS3, VTA1P1, TPST2P1, ABHD17AP9, OR10J4, ZNF829, LILRA6, ADGRD2, RP11-624J6.2, NEFMP1, ACACA, CDH15, AP000889.2, KRTAP10-3, BRD7P1, RP11-432I13.6, ZNF735, RP1-85D24.3,
AC087499.7, CHRNA10, GAGE12E, KRT18P47, ZNF589, DAZAP1, CUBNP2, ANKRD26P2, TRIM73, NRP1, FAM197Y7, CERK, CTD-2503O16.1, GXYLT1P3, C4orf51, TAAR2, RP11-357J22.1, SUSD5, RPL3L, RPSAP70, SMIM31, MAGEA5P, COX6B1P7, LLFOS-48D6.2, KYNU,
ZNF407, RP11-1003J3.1, RP11-88L20.1, BCL3, RP11-168J5.2, ZNF713, SRIP3, XIRP2, GAPDHP37, ATP10A, MTCL2, RPL23AP28, STAP2, DCP1A, MTCO2P9, CIMAP1D, TERB1, DGKD, RP11-807H22.6, HSD11B1L, RP11-777B9.4, SRGAP1, CTC-412M14.6, USHBP1, DMRTA2,
OR4A41P, H2BC16P, ITIH4, ERBB2, AC018865.5, MRGPRX1, ZKSCAN5, OR5AP1P, POLR1HASP, TRIML1, EFNB3, PLCXD3, GPAT2, VN2R10P, AC104651.2, ASPSCR1, ENSAP1, FGFR2, RP1-27O5.3, MTARC1, FLRT2, RP11-443I9.1, DNAH17, ASB17, UQCRHL,
OR5AK2, PON3, RHBDD3, ADCK2, ARL4C, SCAMP4, MARVELD3, SLC16A6, DRAM2, LRRC1, ERVFRD-1, ALDH7A1P4, RP11-172F4.2, ZNF441, NLRP14, TRBV4-1, CMTM7, EPN1, RP11-465B22.3, SRIP2, CYP3A5, RP11-1016B18.1, KCNN3, ACADL, RP11-570L14.1,
NME5, CTB-33G10.1, CTD-2651B20.2, ABCA9, TUBB8P7, SLC5A4, CLEC10A, RP11-381O7.3, CYCSP39, PRKX, ARSK, RP11-61L23.2, RP3-521E19.3, USP44, ADGRG7, ARL13B, MSGN1, TNR, FGFR3P5, DENND2C, NPM1P42, RP11-350G24.2, OR10J1, FRAS1, SNTN,
HFE, FAM106A, PRKAG1, PTCHD1, MPND, UVRAG, PON2, NCLN, MYORG, GS1-590J6.2, BCL7A, CD81, VN1R65P, ABHD1, GTF2IRD1, FBXO24, OR4A16, HNRNPA3P1, TMPRSS4, SAG, TRBV6-9, MSX2P1, RP11-109F19.1, RP11-606M12.1, RP11-402K9.1,
C22orf31, ZNF487, PTP4A1P5, CDCA4P2, GPRIN3, KB-1980E6.2, PPP1R2B, ARL5A, BRWD1P3, CTD-3216D2.4, RP11-782E2.2, GSTO2, PLEKHG2, C5orf15, AC007562.1, RP11-774G5.1, APOOP1, CNDP1, RPUSD1, RBMY2FP, SPMIP8, RP11-455G16.1, SYTL2, ZSWIM4, RNF121,
GAPDHP36, PIN1P1, IL38, RP11-692N5.2, ASB7, TMEM150C, APCDD1L, RP5-1000K24.2, AADACL4, SOX13, SPIRE2, MTMR9, NBEAL1, SHCBP1L, AMY2B, RP11-551L14.4, HSPE1P20, CCDC112, CALHM5, RP11-465K4.4, ZNF554, AC005281.1, AC010980.2, LL22NC03-84E4.13, DOCK11
